# microtubule lateral binding (GO:0099609)

Organism: Mus musculus
Source: miEAA, GO Annotations indirect mature

microRNAs (19):
mmu-miR-105, mmu-miR-132-3p, mmu-miR-136-5p, mmu-miR-150-5p, mmu-miR-1971, mmu-miR-1981-5p, mmu-miR-291a-3p, mmu-miR-294-3p, mmu-miR-295-3p, mmu-miR-302a-3p, mmu-miR-302b-3p, mmu-miR-302d-3p, mmu-miR-30e-5p, mmu-miR-3110-5p, mmu-miR-425-5p, mmu-miR-5125, mmu-miR-5127, mmu-miR-7b-5p, mmu-miR-9-5p
